Organism: Macaca mulatta
Source: Gene Ontology annotations
Aspect: molecular function
Evidence codes: IEA electronic annotation

Genes annotated directly (1):
- BRD3 (bromodomain containing 3): enables, IEA

GO term: histone H3K27cr reader activity
A histone reader that recognizes a histone H3 crotonylated at lysine 27.
Identifier: GO:0140038
Parent terms: is a histone H3 reader activity
